Organism: Danio rerio
Source: Gene Ontology annotations
Aspect: biological process
Evidence codes: IMP mutant phenotype

Genes annotated directly (1):
- phox2a (paired like homeobox 2A): acts upstream of or within, IMP PMID:10595509

GO term: noradrenergic neuron development
The process whose specific outcome is the progression of a noradrenergic neuron over time, from initial commitment of the cell to a specific fate, to the fully functional differentiated cell.
Identifier: GO:0003358
Synonyms: norepinephrine secreting neuron development
Parent terms: is a neuron development; part of noradrenergic neuron differentiation
